GO term: tRNA wobble uridine modification
Species: Rattus norvegicus
Database: Gene Ontology annotations
Description: The process in which a uridine at position 34 of a tRNA is post-transcriptionally modified. The wobble nucleoside of the tRNA sequence  (position 34) corresponds to the first position of the anticodon.
Identifier: GO:0002098
Parent terms: is a tRNA wobble base modification
Child terms with annotated genes: tRNA wobble position uridine thiolation (6); tRNA wobble base 5-methoxycarbonylmethyl-2-thiouridinylation (1); mitochondrial tRNA wobble uridine modification (3)
Aspect: biological process
Evidence codes: IBA biological aspect of ancestor; IEA electronic annotation; ISO sequence orthology; ISS sequence or structural similarity

Genes annotated directly (12):
- Ctu1 (cytosolic thiouridylase subunit 1): involved in, IEA; ISS
- Ctu2 (cytosolic thiouridylase subunit 2): involved in, IEA; ISS
- Elp2 (elongator acetyltransferase complex subunit 2): involved in, IEA
- Elp3 (elongator acetyltransferase complex subunit 3): involved in, ISO
- Elp4 (elongator acetyltransferase complex subunit 4): involved in, IEA; IBA
- Elp5 (elongator acetyltransferase complex subunit 5): involved in, IEA
- Elp6 (elongator acetyltransferase complex subunit 6): involved in, IEA
- Gtpbp3 (GTP binding protein 3): involved in, IBA
- Kti12 (KTI12 chromatin associated): involved in, IBA
- Mto1 (mitochondrial tRNA translation optimization 1): acts upstream of or within, ISO | involved in, IEA
- Trmt112 (tRNA methyltransferase activator subunit 11-2): involved in, ISO
- Trmt9b (tRNA methyltransferase 9B (putative)): involved in, IBA

Genes annotated directly: involved in, IEA; ISO (4):
Alkbh8, Elp1, Mocs3, Urm1

Further genes annotated to more specific terms (2):
Mpst, Trmu
